# spermine biosynthetic process

Organism: Saccharomyces cerevisiae S288C
Source: Gene Ontology annotations
Aspect: biological process
Evidence codes: IBA biological aspect of ancestor; IEA electronic annotation; IMP mutant phenotype; RCA reviewed computational analysis

The chemical reactions and pathways resulting in the formation of spermine, a polybasic amine found in human sperm, in ribosomes and in some viruses and involved in nucleic acid packaging.

Genes annotated directly (2):
- SPE2 (adenosylmethionine decarboxylase SPE2): involved in, IMP PMID:7929015; IEA; IBA; RCA
- SPE4 (spermine synthase): involved in, IMP PMID:9573363; IEA; RCA

Identifier: GO:0006597
Synonyms: spermine anabolism; spermine biosynthesis; spermine formation; spermine synthesis
Parent terms: is a polyamine biosynthetic process; is a spermine metabolic process
